M2R
Caenorhabditis elegans, WormBase anatomy annotations

Pharyngeal motorneurons

Identifier: WBbt:0004473
Parent terms: is a M2 neuron

Genes expressed here (32):
- C10C6.7 (uncharacterized protein): WBPaper00049336 | enriched, WBPaper00061651
- ceh-34 (Homeobox protein ceh-34): WBPaper00037049; WBPaper00060123 | enriched, WBPaper00061651
- cysl-1 (Cysteine synthase 1): WBPaper00040881
- dkf-1 (Serine/threonine-protein kinase dkf-1): WBPaper00027322
- exc-7 (RRM domain-containing protein): WBPaper00058767
- flp-18 (SVPGVLRF-amide 3): WBPaper00006174; WBPaper00024197
- flp-21 (GLGPRPLRF-amide): WBPaper00006174; WBPaper00024197; WBPaper00033058; 1 more | enriched, WBPaper00061651
- gpla-1 (Bursicon): WBPaper00035174 | enriched, WBPaper00061651
- ins-27 (INSulin related): WBPaper00061409
- inx-12 (Innexin-12): WBPaper00034741
- inx-13 (Innexin): WBPaper00034741
- lin-41 (Protein lin-41): WBPaper00061922
- lury-1 (LURY-1-2): WBPaper00052980 | enriched, WBPaper00061651
- ncam-1 (NCAM (neural cell adhesion molecule) homolog): WBPaper00033047
- nlp-13 (Neuropeptide-Like Protein): WBPaper00004975 | enriched, WBPaper00061651
- nlp-3 (Neuropeptide-Like Protein): WBPaper00004975
- pac-1 (GTPase-activating protein pac-1;PH domain-containing protein;Rho-GAP domain-containing protein): WBPaper00002318
- paqr-2 (Adiponectin receptor protein): WBPaper00039827
- pnc-1 (nicotinamidase): WBPaper00045161
- ric-19 (Resistance to inhibitors of cholinesterase protein 19): WBPaper00004371; WBPaper00006025
- rig-5 (Ig-like domain-containing protein): uncertain, WBPaper00033047
- rig-6 (Contactin rig-6): WBPaper00041705 | enriched, WBPaper00061651
- ser-7 (G-protein coupled receptors family 1 profile domain-containing protein): WBPaper00026843 | enriched, WBPaper00061651
- tbx-2 (T-box protein 2): WBPaper00006381 | enriched, WBPaper00061651
- ten-1 (EGF-like domain-containing protein;Teneurin-1;Tox-GHH domain-containing protein): WBPaper00036313
- trxr-1 (Thioredoxin reductase 1;thioredoxin-disulfide reductase): WBPaper00041336 | enriched, WBPaper00061651
- unc-17 (Vesicular acetylcholine transporter unc-17): WBPaper00045312; WBPaper00049020; WBPaper00060815
- unc-46 (Lysosome-associated membrane glycoprotein 5): WBPaper00050266
- unc-47 (Vesicular GABA transporter): WBPaper00050266
- unc-7 (Innexin;Innexin unc-7): WBPaper00047129
- unc-8 (Degenerin unc-8): WBPaper00060815
- zig-4 (Zwei Ig domain protein zig-4): WBPaper00005064

Genes expressed here: WBPaper00060123 (16):
ceh-74 ceh-100 ceh-44 ceh-41 ceh-58 ceh-89 ceh-30 ceh-48 ceh-88 ttx-1 ceh-82 zag-1 irx-1 ceh-39 ceh-21 ceh-38

Genes expressed here: enriched, WBPaper00061651 (165):
AH9.6, ajm-1, atp-6, B0361.4, bug-1, C05G5.7, C06E4.2, C08G9.1, C15H9.9, C53C7.5, cka-2, cla-1, clh-2, col-76, cwf-19L1, cyn-7, dig-1, dma-1, dpy-20, eat-6, eya-1, F14B6.2, F54E4.3, F55D12.5, F57B7.2,
F59C12.4, fau-1, flp-13, flp-34, glb-24, gpx-1, his-72, hot-1, hrg-14, hsp-90, htrl-1, ins-18, irk-1, kin-36, lag-1, lep-5, let-858, lgc-33, lgc-40, lim-9, lin-42, linc-7, msa-1, MTCE.7, ncs-6,
ND4, ND6, ndfl-4, nhr-236, nlp-35, nlp-62, nlp-71, nlp-79, nosr-1, nssp-2, nssp-41, nssp-5, nssp-70, nssp-90, par-5, R02F2.1, R08D7.4, rack-1, ran-1, ric-4, rpl-10a, rpl-10L, rpl-11.2, rpl-13, rpl-13A,
rpl-14, rpl-15, rpl-17, rpl-18, rpl-18A, rpl-19, rpl-21, rpl-22, rpl-23, rpl-24, rpl-26, rpl-27A, rpl-28, rpl-29, rpl-3, rpl-30, rpl-31, rpl-32, rpl-34, rpl-35, rpl-35A, rpl-36, rpl-36A, rpl-37.1, rpl-37.2,
rpl-37A, rpl-38, rpl-39, rpl-4, rpl-41.2, rpl-5, rpl-6, rpl-7, rpl-8, rpl-9, rplp-0, rplp-2.1, rplp-2.2, rpn-11, rps-10, rps-11, rps-13, rps-14, rps-15, rps-15A, rps-17, rps-18, rps-19, rps-2, rps-21,
rps-23, rps-24, rps-25, rps-26, rps-27, rps-27A, rps-28, rps-29, rps-3, rps-3A, rps-4, rps-5, rps-6, rps-7, rps-8, rps-9, rpsa-1, skr-2, ssp-28, sul-2, T02E9.5, T19C3.3, T26C5.4, T28D9.1, twk-43,
ubq-2, unc-1, unc-119, unc-54, W03G11.4, W05G11.8, Y116F11A.6, Y38H6C.20, Y72A10A.1, Y75B8A.33, Y9D1A.2, zig-5, ZK380.6, ZK792.7, znf-474
